Organism: Homo sapiens
Source: Harmonizome dataset GO Biological Process Annotations
Set type: biological process
Association: gene-biological process associations from curated gene annotations
Measurement: association by literature curation

Genes (50):
- ABCA1 (ATP binding cassette subfamily A member 1)
- ABCA12 (ATP binding cassette subfamily A member 12)
- ABCA7 (ATP binding cassette subfamily A member 7)
- ABCG1 (ATP binding cassette subfamily G member 1)
- ACSL6 (acyl-CoA synthetase long chain family member 6)
- ADIPOQ (adiponectin, C1Q and collagen domain containing)
- APOE (apolipoprotein E)
- ATP8A1 (ATPase phospholipid transporting 8A1)
- ATP8A2 (ATPase phospholipid transporting 8A2)
- BMP6 (bone morphogenetic protein 6)
- C1QTNF1 (C1q and TNF related 1)
- CRH (corticotropin releasing hormone)
- CYP4A11 (cytochrome P450 family 4 subfamily A member 11)
- CYP4F2 (cytochrome P450 family 4 subfamily F member 2)
- EDN1 (endothelin 1)
- ERFE (erythroferrone)
- GAL (galanin and GMAP prepropeptide)
- GALR1 (galanin receptor 1)
- GHRL (ghrelin and obestatin prepropeptide)
- IL1B (interleukin 1 beta)
- LIPG (lipase G, endothelial type)
- LRAT (lecithin retinol acyltransferase)
- LRP1 (LDL receptor related protein 1)
- MAP2K6 (mitogen-activated protein kinase kinase 6)
- MAPK9 (mitogen-activated protein kinase 9)
- MIF (macrophage migration inhibitory factor)
- NFKBIA (NFKB inhibitor alpha)
- NKX3-1 (NK3 homeobox 1)
- NR1H2 (nuclear receptor subfamily 1 group H member 2)
- NR1H3 (nuclear receptor subfamily 1 group H member 3)
- OXT (oxytocin/neurophysin I prepropeptide)
- P2RX4 (purinergic receptor P2X 4)
- P2RX7 (purinergic receptor P2X 7)
- PLA2G10 (phospholipase A2 group X)
- PLA2G6 (phospholipase A2 group VI)
- PLA2R1 (phospholipase A2 receptor 1)
- PLTP (phospholipid transfer protein)
- PON1 (paraoxonase 1)
- PRELID1 (PRELI domain containing 1)
- PRKCD (protein kinase C delta)
- PTCH1 (patched 1)
- RETN (resistin)
- RUNX1 (RUNX family transcription factor 1)
- SCP2 (sterol carrier protein 2)
- SIRT1 (sirtuin 1)
- TAC1 (tachykinin precursor 1)
- TMF1 (TATA element modulatory factor 1)
- TNFRSF11A (TNF receptor superfamily member 11a)
- TNFSF11 (TNF superfamily member 11)
- TRIAP1 (TP53 regulated inhibitor of apoptosis 1)

Gene list: positive regulation of lipid transport
Any process that activates or increases the frequency, rate or extent of the directed movement of lipids into, out of or within a cell, or between cells, by means of some agent such as a transporter or pore. (Gene Ontology, GO_0032370)
Link: http://amigo.geneontology.org/amigo/term/GO:0032370
